Organism: Homo sapiens
Source: Harmonizome dataset GO Biological Process Annotations 2023
Set type: biological process
Association: gene-biological process associations from curated gene annotations
Measurement: association by literature curation

Genes (8):
SLC17A1, SLC17A4, SLC17A6, SLC17A7, SLC17A8, SLC34A1, SLC34A2, SLC34A3

Gene set: sodium-dependent phosphate transport
The directed movement of phosphate into, out of or within a cell, or between cells, by means of some agent such as a transporter or pore, by a mechanism dependent upon sodium ions. (Gene Ontology, GO_0044341)
Link: http://amigo.geneontology.org/amigo/term/GO_0044341
